Phenotype: adult abdominal segment 7
Species: Drosophila melanogaster
Database: FlyBase phenotype annotations (phenotypic class, or the anatomical structure affected)
Description: Any abdominal segment 7 of the adult.
Identifier: FBbt:00003031
Parent terms: is a abdominal segment 7; is a adult anterior abdominal segment
Child terms with annotated genes: abdominal tergite 7 (13); abdominal sternite 7 (3)

Genes whose perturbation gives this phenotype (7):
- Ser (Serrate): Ser<RX82> PMID:16125166
- exd (extradenticle): exd<EM5> PMID:8582279; exd<EM5> (somatic clone) PMID:8582279; exd<1> (somatic clone) PMID:8582279
- Hsc70-4 (Heat shock protein 70 cognate 4): Hsc70-4<54.1> (ectopic) PMID:11274417
- Scm (Sex comb on midleg): Scm<D1> (ectopic) PMID:11274417
- E(z) (Enhancer of zeste): E(z)<Trm> PMID:11729158
- trx (trithorax): trx<B11> PMID:11274417
- Abd-B (Abdominal B): Abd-B<iab7-R7> PMID:1973385; Abd-B<Fab7-2.scs-prom> (ectopic, male) PMID:12397100; Abd-B<iab7-HR1> PMID:1973385; 18 more

Further genes annotated to more specific terms (13):
- CTCF (CTCF)
- cpl (cupola)
- Ibf2 (Insulator binding factor 2)
- gpp (grappa)
- egh (egghead)
- vir (virilizer)
- ph-d (polyhomeotic distal)
- Pcl (Polycomblike)
- bab1 (bric a brac 1)
- sub (subito)
- lgh (longhaired)
- bab2 (bric a brac 2)
- Prosbeta6 (Proteasome beta6 subunit)
